Organism: Homo sapiens
Source: Harmonizome dataset GeneSigDB Published Gene Signatures
Set type: PubMedID
Association: gene-PubMedID associations by PubMedID of publication reporting gene signature
Measurement: association by data aggregation

Genes (25):
ABL2, BATF, BIK, CD22, CD27, CDC20, CLU, CR2, HNF1A, HOXA1, ICAM3, IER2, IGFBP3, IGHM, IRF4, IRF8, ITPKB, NEK2, NOTCH3, NUCB1, PDCD1, PRCC, RGS3, TCL1A, TXNIP

Gene set: 12594241-Table5
Study: PMID:12594241
Link: http://genesigdb.org/genesigdb/signaturedetail.jsp?signatureId=12594241-Table5
